Organism: Mus musculus
Source: Alliance of Genome Resources disease annotations
Evidence codes: IEA electronic annotation; TAS traceable author statement

Associated genes (1):
- Slc6a5 (solute carrier family 6 (neurotransmitter transporter, glycine), member 5): implicated, TAS (Slc6a5<tm1Betz>) PMID:14622583; TAS (Slc6a5<trsl>) | implicated via orthology, IEA based on SLC6A5 (Hsa)

Disease: hyperekplexia 3
A hyperekplexia that has material basis in homozygous or compound heterozygous mutation in the SLC6A5 gene on chromosome 11p15.
Identifier: DOID:0060698
Synonyms: HKPX3; SLC6A5-related condition
Parent terms: is a autosomal dominant disease; is a autosomal recessive disease; is a hyperekplexia
